Set: transmembrane receptor protein tyrosine kinase signaling pathway (GO:0007169)
Species: Caenorhabditis elegans
Database: WormEnrichr library GO Biological Process AutoRIF
Set type: genes linked to the term through PubMed papers that mention both

Genes (95):
aak-2 aakb-1 aakg-1 aakg-4 aakg-5 acr-16 age-1 agef-1 akt-1 akt-2 arf-1 C17H12.8 cam-1 cdk-8 chw-1 cic-1 cmk-1 ctl-1 cwn-1 cwn-2 daf-12 daf-16 daf-2 daf-28 daf-7
ddr-2 dig-1 dpy-22 efn-4 egl-1 egl-20 emb-9 eor-1 erm-1 gcy-31 hmp-2 hsp-16.2 hsp-90 ida-1 ins-1 ins-7 kin-29 let-19 let-23 let-60 lin-1 lin-10 lin-17 lin-18 lin-2
lin-3 lin-44 lin-7 mef-2 mev-1 mom-5 mpk-1 mtl-1 nhr-1 nhr-49 npr-1 ocr-2 par-5 pdk-1 pha-4 plr-1 pmk-1 rig-3 rnf-1 rsks-1 sacy-1 sek-1 sgk-1 shc-1 skn-1
sod-3 sos-1 spe-12 spe-19 spe-27 spe-29 spe-8 srh-234 ssu-1 sur-2 svh-2 swsn-4 tatn-1 tln-1 tol-1 try-5 unc-101 unc-68 vab-1 vang-1
